# Late mesenchymal progenitor cell, Bone marrow

Organism: Mus musculus
Source: CellMarker 2.0
Tissue: Bone marrow
Condition: normal

Marker genes (7):
- Tnn (tenascin N): experiment (PMID 32286228)
- Ostn (osteocrin): experiment (PMID 32286228)
- Edil3 (EGF-like repeats and discoidin I-like domains 3): experiment (PMID 32286228)
- αSMA: experiment (PMID 32286228)
- Dkk3 (dickkopf WNT signaling pathway inhibitor 3): experiment (PMID 32286228)
- Aspn (asporin): experiment (PMID 32286228)
- Postn (periostin, osteoblast specific factor): experiment (PMID 32286228)

Papers: Single cell transcriptomics identifies a unique adipose lineage cell population that regulates bone marrow environment. eLife 2020 (PMID 32286228)
